Organism: Homo sapiens
Source: Harmonizome dataset HMDB Metabolites of Enzymes
Set type: metabolite
Association: protein-metabolite associations by manual literature curation
Measurement: association by literature curation

Genes (34):
- APOA1 (apolipoprotein A1)
- APOA4 (apolipoprotein A4)
- APOA5 (apolipoprotein A5)
- APOB (apolipoprotein B)
- APOC3 (apolipoprotein C3)
- APOE (apolipoprotein E)
- CD36 (CD36 molecule (CD36 blood group))
- CEL (carboxyl ester lipase)
- CES1 (carboxylesterase 1)
- CETP (cholesteryl ester transfer protein)
- CPT1A (carnitine palmitoyltransferase 1A)
- CPT1B (carnitine palmitoyltransferase 1B)
- CPT2 (carnitine palmitoyltransferase 2)
- DGAT1 (diacylglycerol O-acyltransferase 1)
- DGAT2 (diacylglycerol O-acyltransferase 2)
- LIPA (lipase A, lysosomal acid type)
- LIPC (lipase C, hepatic type)
- LIPE (lipase E, hormone sensitive type)
- LIPF (lipase F, gastric type)
- LIPG (lipase G, endothelial type)
- LPL (lipoprotein lipase)
- MGLL (monoglyceride lipase)
- MOGAT1 (monoacylglycerol O-acyltransferase 1)
- MOGAT2 (monoacylglycerol O-acyltransferase 2)
- MOGAT3 (monoacylglycerol O-acyltransferase 3)
- MTTP (microsomal triglyceride transfer protein)
- P4HB (prolyl 4-hydroxylase subunit beta)
- PLB1 (phospholipase B1)
- PNLIP (pancreatic lipase)
- PNLIPRP1 (pancreatic lipase related protein 1)
- PNLIPRP2 (pancreatic lipase related protein 2 (gene/pseudogene))
- PNPLA3 (patatin like domain 3, 1-acylglycerol-3-phosphate O-acyltransferase)
- PNPLA4 (patatin like domain 4, phospholipase and triacylglycerol lipase)
- SLC27A1 (solute carrier family 27 member 1)

Gene list: TG(14:1(9Z)/20:0/24:1(15Z))
Link: http://www.hmdb.ca/metabolites/HMDB47823
